GO term: double-stranded DNA helicase activity
Species: Saccharomyces cerevisiae S288C
Database: Gene Ontology annotations
Description: Catalysis of the reaction: ATP + H2O = ADP + phosphate, in the presence of double-stranded DNA; drives the unwinding of a DNA helix.
Identifier: GO:0036121
Synonyms: double-stranded DNA-dependent ATP-dependent DNA helicase activity; double-stranded DNA-dependent ATPase activity; dsDNA-dependent ATP-dependent DNA helicase activity; dsDNA-dependent ATPase activity
Parent terms: is a DNA helicase activity
Aspect: molecular function
Evidence codes: IBA biological aspect of ancestor; IDA direct assay; ISS sequence or structural similarity

Genes annotated directly (3):
- HCS1 (ATP-dependent 5'-3' DNA helicase HCS1): enables, ISS
- IRC3 (double-stranded DNA-dependent ATPase): enables, IDA PMID:25389272; IBA
- NAM7 (ATP-dependent RNA helicase NAM7): enables, IDA PMID:30218034
